Organism: Saccharomyces cerevisiae S288C
Source: Alliance of Genome Resources disease annotations
Evidence codes: IEA electronic annotation

Associated genes (1):
- AIM10 (putative proline--tRNA ligase AIM10): implicated via orthology, IEA based on PARS2 (Hsa)

Disease: developmental and epileptic encephalopathy 75
A developmental and epileptic encephalopathy characterized by onset in the first months of life of severe refractory seizures, multifocal spikes and hypsarrhythmia on EEG, severely impaired intellectual development with inability to walk, absent speech, and hypotonia with axial hyperreflexia that has material basis in homozygous or compound heterozygous mutation in the PARS2 gene on chromosome 1p32.3.
Identifier: DOID:0112211
Synonyms: DEE75; early infantile epileptic encephalopathy 75; EIEE75; PARS2-RELATED CONDITION
Parent terms: is a early infantile epileptic encephalopathy; is a autosomal recessive disease; is a developmental and epileptic encephalopathy
